Organism: Bos taurus
Source: Gene Ontology annotations
Aspect: molecular function
Evidence codes: IBA biological aspect of ancestor; IEA electronic annotation; ISS sequence or structural similarity

Genes annotated directly (6):
- PPT2 (palmitoyl-protein thioesterase 2): enables, ISS
- LOC512541 (acyl-CoA thioesterase 4-like): enables, IBA
- ACOT13 (acyl-CoA thioesterase 13): enables, IEA; IBA
- ACOT8 (acyl-CoA thioesterase 8): enables, IEA; IBA
- ACAA2 (acetyl-CoA acyltransferase 2): enables, ISS
- ACOT9 (acyl-CoA thioesterase 9): enables, IBA; IEA

Genes annotated directly: enables, IEA (4):
ABCD2 ABCD3 ACOT7 ACSBG2

Further genes annotated to more specific terms (9):
- LOC615277 (acyl-coenzyme A thioesterase THEM4)
- DESI2 (desumoylating isopeptidase 2)
- HADHA (hydroxyacyl-CoA dehydrogenase trifunctional multienzyme complex subunit alpha)
- CLN5 (CLN5 intracellular trafficking protein)
- MBLAC2 (metallo-beta-lactamase domain containing 2)
- PLA2G6 (phospholipase A2 group VI)
- PPT1 (palmitoyl-protein thioesterase 1)
- HIBCH (3-hydroxyisobutyryl-CoA hydrolase)
- THEM4 (thioesterase superfamily member 4)

GO term: fatty acyl-CoA hydrolase activity
Catalysis of the reaction: a fatty acyl-CoA + H2O = a fatty acid + CoA + H+.
Identifier: GO:0047617
Synonyms: acyl-CoA thioesterase activity; acyl-CoA thiolesterase activity
Parent terms: is a acyl-CoA hydrolase activity
Child terms with annotated genes: medium-chain fatty acyl-CoA hydrolase activity (5); long-chain fatty acyl-CoA hydrolase activity (12); short-chain fatty acyl-CoA hydrolase activity (3)
